negative regulation of imaginal disc growth (GO:0045571)
Drosophila melanogaster, FlyEnrichr library GO Biological Process 2018

Set type: genes annotated to a Gene Ontology biological process

Genes (9):
- Capr (Caprin)
- ex (expanded)
- Fbxl7 (F-box and leucine-rich repeat protein 7)
- Fmr1 (Fragile X messenger ribonucleoprotein 1)
- ft (fat)
- lig (lingerer)
- rin (rasputin)
- scrib (scribble)
- TSG101 (Tumor susceptibility gene 101)
